Organism: Homo sapiens
Source: miEAA, miRTarBase mature

microRNAs (72):
- hsa-miR-6133
- hsa-miR-8052
- hsa-miR-4731-5p
- hsa-miR-7110-5p
- hsa-miR-4745-5p
- hsa-miR-5787
- hsa-miR-5001-5p
- hsa-miR-4510
- hsa-miR-6846-5p
- hsa-miR-4505
- hsa-miR-6823-5p
- hsa-miR-6722-3p
- hsa-miR-4488
- hsa-miR-6721-5p
- hsa-miR-6509-3p
- hsa-miR-106b-3p
- hsa-miR-193b-3p
- hsa-miR-6842-5p
- hsa-miR-1245b-5p
- hsa-miR-4710
- hsa-miR-181a-2-3p
- hsa-miR-764
- hsa-miR-486-3p
- hsa-miR-6835-5p
- hsa-miR-365a-5p
- hsa-miR-6129
- hsa-miR-1207-5p
- hsa-miR-185-3p
- hsa-miR-4481
- hsa-miR-5588-3p
- hsa-miR-6752-5p
- hsa-miR-4472
- hsa-miR-6803-5p
- hsa-miR-484
- hsa-miR-3199
- hsa-miR-4498
- hsa-miR-4711-5p
- hsa-miR-296-3p
- hsa-miR-637
- hsa-miR-7855-5p
- hsa-miR-4446-3p
- hsa-miR-421
- hsa-miR-4642
- hsa-miR-3142
- hsa-miR-193a-5p
- hsa-miR-6130
- hsa-miR-1237-5p
- hsa-miR-6813-5p
- hsa-miR-1238-5p
- hsa-miR-615-5p
- hsa-miR-6085
- hsa-miR-762
- hsa-miR-4763-3p
- hsa-miR-6127
- hsa-miR-6751-5p
- hsa-miR-6848-5p
- hsa-miR-4447
- hsa-miR-1909-3p
- hsa-miR-6510-5p
- hsa-miR-4758-5p
- hsa-miR-6081
- hsa-miR-365b-5p
- hsa-miR-125a-3p
- hsa-miR-4492
- hsa-miR-6873-5p
- hsa-miR-877-3p
- hsa-miR-5681a
- hsa-miR-3934-5p
- hsa-miR-4697-5p
- hsa-miR-1296-3p
- hsa-miR-6875-5p
- hsa-miR-3126-5p

microRNA set: ZC3H7B
